tRNA modification
Gallus gallus, Gene Ontology annotations

The covalent alteration of one or more nucleotides within a tRNA molecule to produce a tRNA molecule with a sequence that differs from that coded genetically.

Identifier: GO:0006400
Parent terms: is a tRNA processing; is a RNA modification
Child terms with annotated genes: tRNA wobble base modification (21); tRNA dihydrouridine synthesis (4); tRNA threonylcarbamoyladenosine modification (3); charged-tRNA amino acid modification (2); tRNA methylation (27); tRNA pseudouridine synthesis (10); wybutosine biosynthetic process (3); tRNA thio-modification (5); tRNA methylthiolation (2); tRNA acetylation (1); mitochondrial tRNA modification (9); regulation of translational initiation by tRNA modification (1)
Aspect: biological process
Evidence codes: IBA biological aspect of ancestor; IEA electronic annotation; ISS sequence or structural similarity

Genes annotated directly (6):
- DTWD1 (DTW domain containing 1): involved in, IBA; IEA
- GTDC1 (glycosyltransferase like domain containing 1): involved in, IBA; IEA; ISS
- QNG1 (Q-nucleotide N-glycosylase 1): involved in, IBA
- THUMPD1 (THUMP domain containing 1): involved in, IEA; IBA
- TRIT1 (tRNA isopentenyltransferase 1): involved in, IBA; IEA
- WDR4 (WD repeat domain 4): involved in, IBA; IEA

Genes annotated directly: involved in, IEA (12):
- TRMT9B (tRNA methyltransferase 9B (putative))
- QTRT2 (queuine tRNA-ribosyltransferase accessory subunit 2)
- METTL6 (methyltransferase like 6)
- TRDMT1 (tRNA aspartic acid methyltransferase 1)
- SARS1 (seryl-tRNA synthetase 1)
- TRMT12 (tRNA methyltransferase 12 homolog)
- CDK5RAP1 (CDK5 regulatory subunit associated protein 1)
- DTWD2 (DTW domain containing 2)
- GTPBP3 (GTP binding protein 3 (mitochondrial))
- THG1L (tRNA-histidine guanylyltransferase 1 like)
- A0A8V0ZRA9
- CDKAL1 (CDK5 regulatory subunit associated protein 1 like 1)

Further genes annotated to more specific terms (58):
- ADAT2 (adenosine deaminase, tRNA specific 2)
- ALKBH1 (alkB homolog 1, histone H2A dioxygenase)
- ALKBH8 (alkB homolog 8, tRNA methyltransferase)
- BCDIN3D (BCDIN3 domain containing RNA methyltransferase)
- CTU2 (cytosolic thiouridylase subunit 2)
- DALRD3 (DALR anticodon binding domain containing 3)
- DUS1L (dihydrouridine synthase 1 like)
- DUS2 (dihydrouridine synthase 2)
- DUS3L (dihydrouridine synthase 3 like)
- DUS4L (dihydrouridine synthase 4 like)
- ELP2 (elongator acetyltransferase complex subunit 2)
- ELP3 (elongator acetyltransferase complex subunit 3)
- ELP4 (elongator acetyltransferase complex subunit 4)
- ELP6 (elongator acetyltransferase complex subunit 6)
- FTSJ1 (FtsJ RNA methyltransferase homolog 1 (E. coli))
- IKBKAP (inhibitor of kappa light polypeptide gene enhancer in B-cells, kinase complex-associated protein)
- LOC112532301 (SUA5 domain-containing protein)
- LOC416924 (thyroid adenoma-associated protein homolog)
- METTL2B (methyltransferase like 2B)
- MOCS3 (molybdenum cofactor synthesis 3)
- MPST (mercaptopyruvate sulfurtransferase)
- MTFMT (mitochondrial methionyl-tRNA formyltransferase)
- MTO1 (mitochondrial tRNA translation optimization 1)
- NAT10 (N-acetyltransferase 10)
- NSUN2 (NOP2/Sun RNA methyltransferase family member 2)
- NSUN3 (NOP2/Sun RNA methyltransferase family member 3)
- OSGEPL1 (O-sialoglycoprotein endopeptidase like 1)
- PUS1 (pseudouridylate synthase 1)
- PUS10 (pseudouridylate synthase 10)
- PUS3 (pseudouridylate synthase 3)
- PUS7 (pseudouridine synthase 7)
- PUSL1 (pseudouridylate synthase-like 1)
- RPUSD1 (RNA pseudouridylate synthase domain containing 1)
- RPUSD2 (RNA pseudouridylate synthase domain containing 2)
- RPUSD4 (RNA pseudouridylate synthase domain containing 4)
- SEPSECS (Sep (O-phosphoserine) tRNA:Sec (selenocysteine) tRNA synthase)
- SLC35F2 (solute carrier family 35 member F2)
- TARBP1 (TAR (HIV-1) RNA binding protein 1)
- THADA (THADA, armadillo repeat containing)
- THUMPD2 (THUMP domain containing 2)
- THUMPD3 (THUMP domain containing 3)
- TRMT10A (tRNA methyltransferase 10A)
- TRMT10B (tRNA methyltransferase 10B)
- TRMT10C (tRNA methyltransferase 10C, mitochondrial RNase P subunit)
- TRMT13 (tRNA methyltransferase 13 homolog)
- TRMT1L (tRNA methyltransferase 1 like)
- TRMT44 (tRNA methyltransferase 44 homolog (S. cerevisiae))
- TRMT5 (tRNA methyltransferase 5)
- TRMT6 (tRNA methyltransferase 6)
- TRMT61A (tRNA methyltransferase 61A)
- TRMT61B (tRNA methyltransferase 61B)
- TRMU (tRNA 5-methylaminomethyl-2-thiouridylate methyltransferase)
- TRUB2 (TruB pseudouridine synthase family member 2)
- TYW1 (tRNA-yW synthesizing protein 1 homolog)
- TYW3 (tRNA-yW synthesizing protein 3 homolog)
- TYW5 (tRNA-yW synthesizing protein 5)
- URM1 (ubiquitin related modifier 1)
- YRDC (yrdC N6-threonylcarbamoyltransferase domain containing)
